Set: Negative Regulation of Myeloid Cell Differentiation (GO:0045638)
Species: Homo sapiens
Database: Enrichr library GO Biological Process 2026
Set type: genes annotated to a Gene Ontology biological process
Resource: http://www.geneontology.org/

Genes (23):
SKIC8 PTK2B H4C1 PAF1 LEO1 MEIS1 PRMT1 CTR9 MAFB HOXA9 ZFP36L1 PF4 LDB1 ZFP36 MYB HOXB8 HSPA9 CDK6 CIB1 CDC73 HOXA5 ZBTB16 MEIS2
